Ric1-Rgp1 guanyl-nucleotide exchange factor complex
Schizosaccharomyces pombe, Gene Ontology annotations

A protein complex that acts as a nucleotide exchange factor for the GTPase Ypt6p, and is required for fusion of endosome-derived vesicles with the Golgi.

Identifier: GO:0034066
Parent terms: is a guanyl-nucleotide exchange factor complex; part of Golgi apparatus
Aspect: cellular component
Evidence codes: EXP inferred from experiment; IBA biological aspect of ancestor; IEA electronic annotation

Genes annotated directly (2):
- rgp1 (protein sat1): part of, EXP PMID:21035342; IBA
- ric1 (Rab-specific(Ryh1/Ypt6) Ric1-Rgp1 guanyl-nucleotide exchange factor subunit Ric1/Sat4): part of, EXP PMID:21035342; IEA; IBA
